Organism: Caenorhabditis elegans
Source: Alliance of Genome Resources disease annotations
Evidence codes: IEA electronic annotation

Associated genes (1):
- pag-3 (Zinc finger protein GFI1 homolog pag-3): implicated via orthology, IEA based on GFI1 (Hsa)

Disease: severe congenital neutropenia 2
An autosomal dominant severe congenital neutropenia that has material basis in heterozygous mutation in the GFI1 gene on chromosome 1p22.1.
Identifier: DOID:0112131
Synonyms: SCN2; severe congenital neutropenia, autosomal dominant 2
Parent terms: is a autosomal dominant severe congenital neutropenia
